# ESLICARBAZEPINE

Organism: Homo sapiens
Source: Harmonizome dataset DGIdb Drug Targets 2026
Set type: drug
Association: protein-drug associations by data aggregation and curation
Measurement: association by data aggregation

Genes (11):
- SCN11A (sodium voltage-gated channel alpha subunit 11)
- XK (X-linked Kx blood group antigen, Kell and VPS13A binding protein)
- SCN5A (sodium voltage-gated channel alpha subunit 5)
- SCN7A (sodium voltage-gated channel alpha subunit 7)
- SCN3A (sodium voltage-gated channel alpha subunit 3)
- SCN4A (sodium voltage-gated channel alpha subunit 4)
- SCN2A (sodium voltage-gated channel alpha subunit 2)
- SCN8A (sodium voltage-gated channel alpha subunit 8)
- SCN1A (sodium voltage-gated channel alpha subunit 1)
- SCN10A (sodium voltage-gated channel alpha subunit 10)
- SCN9A (sodium voltage-gated channel alpha subunit 9)

Link: https://dgidb.org/results?searchType=drug&searchTerms=ESLICARBAZEPINE
